# Progenitor cell, Muscle

Organism: Homo sapiens
Source: CellMarker 2.0
Tissue: Muscle
Condition: normal

Marker genes (5):
- MYOG (myogenin): experiment (PMID 34758314)
- S100A11 (S100 calcium binding protein A11): experiment (PMID 30827876)
- HAPLN1 (hyaluronan and proteoglycan link protein 1): experiment (PMID 30827876)
- MYF6 (myogenic factor 6): experiment (PMID 34758314)
- MYOD1 (myogenic differentiation 1): experiment (PMID 34758314)

Cell Ontology: CL:0011026
Papers: Single-Cell RNA Sequencing of Human Embryonic Stem Cell Differentiation Delineates Adverse Effects of Nicotine on Embryonic Development. Stem cell reports 2019 (PMID 30827876) | Integrated genomic and proteomic analyses identify stimulus-dependent molecular changes associated with distinct modes of skeletal muscle atrophy. Cell reports 2021 (PMID 34758314)
